# negative regulation of cell adhesion (GO:0007162)

Organism: Rattus norvegicus
Source: miEAA, GO Annotations indirect mature

microRNAs (7):
rno-miR-125b-5p, rno-miR-132-3p, rno-miR-21-5p, rno-miR-212-3p, rno-miR-29b-3p, rno-miR-335, rno-miR-93-5p
